GO term: fucose transmembrane transport
Species: Mus musculus
Database: Gene Ontology annotations
Description: The process in which fucose is transported across a lipid bilayer, from one side of a membrane to the other. Fucose is 6-deoxygalactose and has two enantiomers, D-fucose and L-fucose.
Identifier: GO:0015756
Parent terms: is a hexose transmembrane transport
Aspect: biological process
Evidence codes: IEA electronic annotation

Genes annotated directly (1):
- Slc2a1 (solute carrier family 2 (facilitated glucose transporter), member 1): involved in, IEA
